Organism: Homo sapiens
Source: DoRothEA, low-confidence levels D and E
Confidence scale: A (highest, curated) to E (lowest, predicted from motifs or co-expression)

Confidence E, positive mode of regulation (820):
STAP2, ADAM30, FAM78A, FABP6, SH3BP5L, GC, PRG2, ITPR1, BRCA2, USP49, TRPV3, SORBS1, ISL2, LY6G5C, ZNF124, HEY1, YLPM1, ADA2, OXCT1, SIX5, LPO, XPO1, AMOTL1, DPP8, RPGRIP1,
TLE5, OR4F6, GRXCR2, ALDOB, TRMT1L, GPAT2, KANSL3, CHST3, U2SURP, UBQLN4, CHN2, SALL3, NDE1, SUPT16H, FAM161A, ME3, SESN3, USH1C, YPEL1, NSMCE4A, LYG2, CNOT3, SNRNP200, PROK2, CCL8,
PLCG1, P2RY12, GTPBP3, RASL12, C9orf72, ADAMTS4, DDX60, PRR14, CLN3, SFT2D2, TPRN, RGSL1, MTHFD2L, ENO3, GLIPR1L2, ZNF714, SLFN12, NKAPL, PRKAR1A, RGS21, NRDE2, ODAD2, HMGCS1, F8, EDF1,
HMHB1, DNAAF4, DMRTA1, OCIAD2, TBC1D14, ST20, DCLRE1C, FGGY, SLC5A8, GAK, PRSS45P, ZMAT3, DNAH3, RASGRF1, TMEM158, NTS, RSRC2, MRPL42, RCBTB2, FAM240A, HSDL2, TMCO1, EGR2, ACOT13, PSMA1,
TM4SF18, DCX, ANKRD34C, GEMIN6, ILKAP, SRSF7, UBAP1, EWSR1, HCLS1, CINP, NRTN, SRPK3, ZNF43, CNGB1, ZPBP, FDFT1, NXF2B, CD226, CIMIP1, HLA-DOB, RGS3, TMEM163, PEG3, ENOPH1, ANKK1,
TRIAP1, SPATA20, NUBP2, USF1, CCDC88C, TCP11X2, HSP90AB1, ZFYVE27, MAGEC3, MCRIP1, ACAD10, ZNF841, ESR1, PYROXD2, MFNG, ACTMAP, PIGQ, DDX55, CACNG5, DHX38, ACAP3, GIMD1, RNF39, MYO1B, NCOA5,
H2AC6, EDDM3B, MYL3, TMSB4Y, ZNF85, SUN3, SEMA4G, GTF2H2, EFNA2, CEACAM7, PDGFRA, TRAF2, SLC19A4P, GTF2IRD1, GTPBP2, EDNRA, EIF4E3, UBQLNL, SYNE1, ARPC2, SCGB3A1, PLAC1, STRA6, ALPI, ANK3,
PKP3, OR10Q1, HEBP2, EDC4, NDUFS2, SARDH, TENT5D, PHEX, GNAZ, GRAPL, ANO8, TRIML2, SH3KBP1, DCC, LANCL2, PGR, TNFRSF4, PVALB, SEC22C, ZAN, MYO1A, EPG5, H2BC14, CRIPTO, CYP27C1,
MLXIP, ATXN2, HCN3, ITGB1, RPS6KC1, GPR78, MPHOSPH6, CAMKK2, MOV10L1, PDE9A, EBAG9, SH3BP2, NFE2L3, ERI1, CCM2L, PRX, LDB3, MARF1, TJAP1, EIF3F, ENAM, SLC25A14, SLC12A1, FAM228B, DBR1,
NDUFB5, ZNF726, CENPX, ZNF775, SHROOM1, ABRACL, AKAP19, TMC6, OR2T4, CERS5, PDE2A, TEX38, WWOX, ZNF8, CHRM4, GATA4, EEF1D, FSTL3, CRHR1, KDM4E, TNFRSF8, OR2J3, ZNF343, CD163L1, TMEM196,
PDYN, PAQR9, ZNF300, COL22A1, SFPQ, CMIP, TEP1, ALOX12, CCDC182, RPL37, ZNF385B, HES6, WDFY4, STXBP4, PAMR1, ZNF233, TSPAN14, CHMP1B, TJP1, ARRDC4, ZNF675, HNRNPLL, LSM14B, ACSF2, ST7,
PLS3, DIRAS1, NMB, C1orf87, CHST5, TMEM94, CCDC30, OR2A25, SETD5, ABLIM2, GGCX, CFAP69, METTL9, DYNLL2, TFF2, AFF3, RHAG, PDRG1, FKBP2, CYP2D7, PRPF38B, SAMD3, SAMD4A, A1CF, FGF8,
SLC41A3, CDCP1, MANEAL, ZNF706, ELP6, RBM26, AHCYL2, AMD1, VN1R4, ZNF107, LRRD1, H4C9, SLC2A9, EVI5L, ACTR3, NAA11, H6PD, ZC3H11B, ACACB, GBP5, CDHR1, GTPBP10, CRYBG2, SLC16A12, ULK3,
TPBG, OLIG1, C2, DEFA5, ZNF875, PEX11G, EZH1, MAP3K7CL, PAM, CRYBA1, KLK3, ZC3H6, MME, YDJC, JPT1, PDPN, ZNF528, RUNX1, CYP4F8, MAPK8, PKD2L1, TMEM121B, DACT2, C1orf122, TMEM236,
SFXN5, INTS12, ELP2, CENPM, IVNS1ABP, CAPS2, SLC5A1, TRMT61B, ARNT2, ATP2B2, CCDC88B, XCR1, LGALS16, TRAPPC14, VPS25, BEND6, TBC1D8, VAV2, PPP1R37, LPCAT1, GSC, NFATC4, FBXL14, ZNF708, GRIP1,
NREP, GALE, SLC35F3, CSDE1, METTL4, CCNH, GRB14, APC, SNX2, HEPH, TMEM269, TIE1, STMN1, ZNF519, ACBD3, SLCO5A1, SPEG, KIAA0319L, SKAP2, PTPRA, CCDC40, PDCL3, PRG3, IGF1R, MPND,
TYW1, NOX4, SPINK4, TF, DEFA6, DACT3, COX11, SLC1A6, ZNF681, SNX13, SOX11, ITLN2, HBZ, DGCR8, LZTR1, EXPH5, SMARCC1, SH2D3C, KIF12, TJP2, ZFP42, AGRN, RAB27A, SEL1L2, HNRNPM,
SLC14A2, BIN1, GIPR, RHOBTB1, UXS1, H2AC17, DENND2B, NUP214, GGCT, CHRNA4, ERV3-1, ZKSCAN4, ZNF429, PRAME, CD2, BLOC1S4, LARP1B, PSMA2, CLEC4M, DMXL2, STMN3, ITGBL1, HIPK3, ZBTB45, IL25,
KLHL3, TOP6BL, SACS, ANKRD6, KRTAP12-2, KLHL9, CYP2R1, HIGD1C, KMT5B, GRAP, ADCY10, DUOXA1, CCDC88A, ZNF737, MSS51, TMEM98, SH2D4B, KIT, PTOV1, SLC4A4, GDF9, SYT10, PIEZO2, NFASC, GDF15,
TCHH, ZNF862, FAM3D, CPZ, EML5, SRSF6, GALNT17, SOFU1, ZNF135, CWC25, ETV6, ZNF358, CCDC154, ADAM20, UBE2Q2, TNC, CUEDC1, EYA2, CBLN1, EPHA10, VENTX, SETD9, RHBDF1, TBC1D16, BEAN1,
NFATC3, AMOT, NXF2, NFIB, NCAN, RGMA, AKAIN1, CHST6, BDH1, CLEC4D, MYO9A, TJP3, PRKCG, TRIM22, MAP1A, NT5C, ADAMTSL1, GSTM3, VPS13D, KLRD1, ARID5B, EMC9, SPEM1, HIC1, F11R,
PMPCA, CYP2A7, BSG, TXNDC9, CHD2, USP47, SEC16B, PIN4, OVOL1, GUCY1A1, KCTD17, MAS1L, GPATCH8, TPM3, PLEKHA7, ZNF334, RTL6, FSIP2, VWA7, ZNF254, CYP4X1, PHLPP2, SNED1, ZSCAN31, RASA3,
SHF, TRARG1, ZNF430, AMY2B, GATA2, RNF43, APOBEC3G, PDE8A, LTN1, NPVF, HES2, SNRNP70, CYBB, IST1, KIAA1671, ZNF561, CNR1, SORD, MS4A6E, KLHL5, PIK3CB, MINPP1, PPP2R1B, PCYT1B, CR2,
SH2B1, PIK3AP1, ZNF431, FGFR4, TAS1R1, FUT1, GID8, SYBU, UIMC1, CPSF6, RBAK-RBAKDN, ASB2, CEP135, GNAL, NAA40, VTCN1, COXFA4L2, CMTM5, LMBR1L, CDC42SE2, CCDC71, TNPO3, SUFU, TIPIN, GATAD2A,
RNF25, ENTREP1, CERKL, CLDND1, MYO1E, EVI5, TMCC1, BBOX1, SETD4, ITGA9, SMARCE1, ELOA2, ZNF680, ELMO2, MSX1, SLC24A1, SLC27A4, FMO2, TNRC18, AVIL, OBSCN, WWC2, USP54, RIC3, TRAPPC9,
BAZ2B, ASB15, ITGA7, ADAM21, SPNS3, TBX19, ESRP1, ZNF486, CDK12, SDC3, MRPL47, MYH14, ABHD12B, CCR8, CNTN1, TRIM33, ZNF385A, CBS, C7orf25, ECHDC1, TTC21A, ARHGAP22, KCNN1, SLC6A14, SPATA31G1,
OR12D3, POSTN, CYP4B1, MEA1, ACTB, EMSY, OR51G1, MARCHF6, MPG, PDE4D, GNRHR, GALNT14, PPP1R18, ZNF273, DNAH2, DIDO1, SLC39A6, LRRK2, PHLDB2, SLC40A1, RIMS1, DNASE2, PATJ, STAM, LDLRAD4,
PDZK1IP1, C11orf65, HNRNPA1L2, GPX4, PUSL1, OR4K17, LAMTOR2, ZNF106, KNTC1, ADPRHL1, HLA-DMB, ARHGAP21, CRIP2, KLHDC3, SRPK2, ZNG1E, FBXO32, PRKAR1B, COL15A1, APOBEC3H, PPP1R14B, JUP, ZNF695, SIGLEC8, GSTCD,
SLC24A4, SLC26A7, AGPAT1, PTBP2, MZT2B, NDUFV3, RNF166, STAT5A, ELMOD1, STK36, MTUS1, MZT2A, LOXHD1, TEAD2, CCDC80, MYLK3, OIT3, GPR82, NRXN2, DMC1, ELF1, ABCB4, ISL1, TEX30, TOM1L1,
EHMT2, SINHCAF, CXCL10, ZNF92, FGF11, UQCRQ, NOBOX, AP1AR, FAM217A, XPC, CPVL, DMBT1, DOP1B, IDH1, SBK3, PARVG, GREB1, LIPA, MORC2, SLC1A4, CRIPT, ZNF91, ADAR, ZNF263, H2BC12,
ANKRD30B, ABCA7, FMNL3, DPP6, GPALPP1, HHAT, ANGPTL4, FZD7, SELENOO, PKM, SLC38A1, ANKRD65, REXO5, MSANTD3, PRSS1, ZNF75A, GHR, DENND3, ASF1A, MAP4K5, KCNK4, MOBP, CHRNA7, GAB2, PRMT2IP,
CFAP206, H3C3, PCSK2, PRR34, IFNA5, PANK2, VAV3, ZNF682, GNL3, DMAC2L, CDK5R1, RORB, LGALS14, GNG8, TEX56P, ATL1, PRKAR2B, EDDM3A, NUP107, MYF5, LRRC45, ZSCAN2, ZNF626, SH3PXD2B, HSPA13,
EFHC1, WSB1, USP36, RCCD1, SPSB3, ITPRIP, SPDYC, NUP160, MOXD1, IFI44, ZNF195, WDR11, FSCN3, CELF2, GPHRA, BRSK2, SPINT1, ADD3, ACSS1, SMARCA4

Transcription factor: SOX3 (SRY-box transcription factor 3)
